retinitis pigmentosa 9
Rattus norvegicus, Alliance of Genome Resources disease annotations

A retinitis pigmentosa that has material basis in mutation in the RP9 gene on chromosome 7p14.

Identifier: DOID:0110387
Synonyms: RP9; RP9-RELATED CONDITION
Parent terms: is a autosomal dominant disease; is a retinitis pigmentosa
Evidence codes: IEA electronic annotation

Associated genes (1):
- Rp9 (RP9, pre-mRNA splicing factor): implicated via orthology, IEA based on RP9 (Hsa)
